Organism: Escherichia coli K-12
Source: Gene Ontology annotations
Aspect: molecular function
Evidence codes: IBA biological aspect of ancestor

Genes annotated directly (1):
- dkgA (methylglyoxal reductase DkgA): enables, IBA

GO term: aldose reductase (NADPH) activity
Catalysis of the reaction: an alditol + NADP+ = an aldose + NADPH + H+.
Identifier: GO:0004032
Synonyms: alditol:NADP+ 1-oxidoreductase activity
Parent terms: is a alcohol dehydrogenase (NADP+) activity
